Organism: Homo sapiens
Source: Enrichr library GTEx Tissues V8 2023
Set type: genes expressed above or below average in a tissue or tissue sample
Resource: https://gtexportal.org/home/

Up-regulated or higher (100):
ANKDD1B, ANKS4B, ATOH1, B3GNT6, B4GALNT2, BCL2L15, BEST2, BEST4, BTNL3, CA1, CA7, CALML4, CAPN5, CASP6, CCL15, CDH17, CDX1, CDX2, CEACAM5, CEACAM7, CES3, CHST5, CLRN3, COXFA4L3, DHRS11,
DQX1, EFNA2, ENTPD8, EPCAM, EPS8L3, ERN2, ETHE1, FCGBP, FOXH1, FXYD3, GAL3ST2, GALNT12, GPA33, GPR35, GUCY2C, HEPACAM2, HEPH, HHLA2, HOXB5, HOXB9, HSD11B2, IHH, ISX, KRT20, KRT8,
LEFTY1, LGALS4, LRRC19, LRRC31, LYPD8, MARVELD3, MISP, MOGAT3, MS4A12, MTMR11, MUC12, NOX1, NPY4R, NXPE1, NXPE4, OMP, OTOP2, PHGR1, PIGR, PIGZ, PLA2G10, PLS1, PPP1R14D, PRR15, PTGDR2,
PYY, REP15, RNF186, RXFP4, SACK1E, SATB2, SELENBP1, SLC26A2, SLC44A4, SLC9A2, SMIM22, ST6GALNAC1, TMEM236, TMEM54, TPSG1, TRIM15, TRPM4, TSPAN1, TSPAN8, UGT1A10, UGT1A8, UGT2B17, URAD, VIL1, ZG16

Gene list: Colon - Transverse Female 40-49
